Set: Regulation of Synapse Assembly (GO:0051963)
Species: Homo sapiens
Database: Enrichr library GO Biological Process 2026
Set type: genes annotated to a Gene Ontology biological process
Resource: http://www.geneontology.org/

Genes (88):
- ADAM22 (ADAM metallopeptidase domain 22)
- ADAM23 (ADAM metallopeptidase domain 23)
- AMIGO1 (adhesion molecule with Ig like domain 1)
- AMIGO2 (adhesion molecule with Ig like domain 2)
- AMIGO3 (adhesion molecule with Ig like domain 3)
- APP (amyloid beta precursor protein)
- ARHGAP32 (Rho GTPase activating protein 32)
- ARHGAP33 (Rho GTPase activating protein 33)
- ARHGAP4 (Rho GTPase activating protein 4)
- BDNF (brain derived neurotrophic factor)
- CCDC141 (coiled-coil domain containing 141)
- CHRNB2 (cholinergic receptor nicotinic beta 2 subunit)
- CLSTN1 (calsyntenin 1)
- CLSTN2 (calsyntenin 2)
- CLSTN3 (calsyntenin 3)
- CPEB3 (cytoplasmic polyadenylation element binding protein 3)
- CUX2 (cut like homeobox 2)
- CYFIP2 (cytoplasmic FMR1 interacting protein 2)
- DLG5 (discs large MAGUK scaffold protein 5)
- DOCK1 (dedicator of cytokinesis 1)
- EIF4G1 (eukaryotic translation initiation factor 4 gamma 1)
- EPHB1 (EPH receptor B1)
- EPHB2 (EPH receptor B2)
- EPHB3 (EPH receptor B3)
- GHRL (ghrelin and obestatin prepropeptide)
- GPC4 (glypican 4)
- GPRASP3 (G protein-coupled receptor associated sorting protein family member 3)
- GRID2 (glutamate ionotropic receptor delta type subunit 2)
- IGLON5 (IgLON family member 5)
- IL1RAP (interleukin 1 receptor accessory protein)
- IL1RAPL1 (interleukin 1 receptor accessory protein like 1)
- IL1RAPL2 (interleukin 1 receptor accessory protein like 2)
- LGI1 (leucine rich glioma inactivated 1)
- LHFPL4 (LHFPL tetraspan subfamily member 4)
- LIN7A (lin-7 cell polarity scaffold A)
- LIN7B (lin-7 cell polarity scaffold B)
- LIN7C (lin-7 cell polarity scaffold C)
- LRFN4 (leucine rich repeat and fibronectin type III domain containing 4)
- LRFN5 (leucine rich repeat and fibronectin type III domain containing 5)
- LRRC15 (leucine rich repeat containing 15)
- LRRC24 (leucine rich repeat containing 24)
- LRRC4B (leucine rich repeat containing 4B)
- LRRTM1 (leucine rich repeat transmembrane neuronal 1)
- LRRTM3 (leucine rich repeat transmembrane neuronal 3)
- LRRTM4 (leucine rich repeat transmembrane neuronal 4)
- LSAMP (limbic system associated membrane protein)
- MDGA1 (MAM domain containing glycosylphosphatidylinositol anchor 1)
- MEF2C (myocyte enhancer factor 2C)
- MUSK (muscle associated receptor tyrosine kinase)
- MYCBP2 (MYC binding protein 2)
- NEGR1 (neuronal growth regulator 1)
- NLGN1 (neuroligin 1)
- NLGN2 (neuroligin 2)
- NLGN3 (neuroligin 3)
- NLGN4X (neuroligin 4 X-linked)
- NRXN1 (neurexin 1)
- NTM (neurotrimin)
- OPCML (opioid binding protein/cell adhesion molecule like)
- PDLIM5 (PDZ and LIM domain 5)
- PDZD11 (PDZ domain containing 11)
- PTPRD (protein tyrosine phosphatase receptor type D)
- RAB17 (RAB17, member RAS oncogene family)
- RAP2A (RAP2A, member of RAS oncogene family)
- RHOG (ras homolog family member G)
- ROBO2 (roundabout guidance receptor 2)
- RTN4RL1 (reticulon 4 receptor like 1)
- RTN4RL2 (reticulon 4 receptor like 2)
- SDC2 (syndecan 2)
- SETD5 (SET domain containing 5)
- SLIT1 (slit guidance ligand 1)
- SLITRK1 (SLIT and NTRK like family member 1)
- SLITRK2 (SLIT and NTRK like family member 2)
- SLITRK3 (SLIT and NTRK like family member 3)
- SLITRK4 (SLIT and NTRK like family member 4)
- SLITRK5 (SLIT and NTRK like family member 5)
- SLITRK6 (SLIT and NTRK like family member 6)
- SNCA (synuclein alpha)
- SRGAP1 (SLIT-ROBO Rho GTPase activating protein 1)
- SRGAP2 (SLIT-ROBO Rho GTPase activating protein 2)
- SRGAP2B (SLIT-ROBO Rho GTPase activating protein 2B)
- SRGAP2C (SLIT-ROBO Rho GTPase activating protein 2C)
- SRGAP3 (SLIT-ROBO Rho GTPase activating protein 3)
- SRPX2 (sushi repeat containing protein X-linked 2)
- SYNDIG1 (synapse differentiation inducing 1)
- TLR2 (toll like receptor 2)
- VPS35 (VPS35 retromer complex component)
- WNT3A (Wnt family member 3A)
- WNT7A (Wnt family member 7A)
